Organism: Homo sapiens
Source: ChEA3 tissue library, adipose
Content: genes co-expressed with the factor in samples of this tissue

Co-expressed genes (300):
TSPYL4, OMD, SH3BGRL, ZNF738, ASPN, CALHM5, LEPROT, ZNF684, PABPC4L, EPHA5, PLPPR4, NTN4, C11orf87, ARMCX3, RFXAP, ACTR2, ARL15, LAPTM4A, DSTN, RCBTB1, MORF4L1, SRSF8, COMMD2, HCN4, SEPTIN7,
EID1, CFAP418, RAD23B, TSNAX, FZD6, GORAB, PRKAB2, SPTSSA, GRAMD1C, METTL4, TMEM167B, CNPY4, OPN1SW, TSPAN12, LPCAT2, UBE2A, ANGPT1, TSLIG3A, GOLGA6L4, ARL6IP5, BDH2, PALLD, FBN3, OR5AK4P, CAAP1,
SPIN1, LZTFL1, MAB21L1, PCDH10, CAPZA2, SYT3, LANCL1, SLC6A1, INHBC, GULP1, ZNF677, PSMB11, AADACL3, VAMP7, PLS3, GALNT3, EDNRA, ANXA9, RRAGB, TRPC6, F2RL2, RP11-359E7.3, GAS2, SLC35A1, AC026369.1,
UBE2H, RP11-686D22.7, TRAM1L1, MRFAP1L1, ODF4, PKIB, SEC63, CMBL, UBXN4, RPL23P2, AC114783.1, PCMTD2, TP53INP1, TMEM267, CTC-281F24.5, RP11-258C19.4, CHRM2, DRC1, TSPAN6, SERINC1, PCDHB10, RAB2A, CCDC140, AC069282.6, NIPAL2,
EOGT, PEAR1, GOLGA8G, TSPAN13, NCBP2, AADAT, GOLGA6C, UBL3, DDX1, TMEM91, RP11-478C6.6, DTX4, STX2, SCRT1, ZNF449, DYNC1I2, ATP2C1, TTC32, ETAA1, RP11-326A19.5, TRIM60P18, GDPD2, CDC50A, CSRNP3, BPIFA4P,
SLC6A11, FOXN1, STK38, OPN1MW, EPHA8, C1D, RP11-252A24.8, RP5-862P8.3, STX12, LSM14A, RP11-78F17.3, PLA2G2F, NBR1, DKKL1, RP11-342M3.2, SSB, PCDHB14, RP11-690I21.1, ADAT2, PSORS1C2, LCNL1, UBE2E1, SAXO6, SEPTIN10, FAM177A1,
KCTD12, HSPD1P6, RCN2, FCF1, FBXO3, CLINT1, CGGBP1, CTSO, FAM8A1, BTN2A2, ZNF300, AC079355.1, SS18, SPATA31D1, MAGED2, SLC35G1, ELOVL7, ACTL6B, OTUD6B, SPARC, SERINC3, SEPTIN2, FBXL3, UPF3B, SCP2,
PSAT1P3, ZAN, PLK5, HTATSF1, RBM44, RP11-520B13.8, USP17L24, USP17L25, USP17L26, TUBE1, KIR2DL5A, SLC25A30, PROCA1, BTF3L4, SPMAP2, RAB6A, FMO4, TAX1BP1, FHIP2A, PEA15, PSMC6, PRTFDC1, RP11-75A9.1, NXF5, HES2,
FYTTD1, RP11-521C10.1, ZRANB2, KNCN, CACNA2D4, SULT1E1, RPL22, P3H2, TSN, RP11-193E15.4, TTC33, RIOK3, SOHLH1, PDCD4, RCBTB2, YWHAZ, STK38L, SEMA3D, ZNF599, PCDHA2, FAM217B, RP11-686D22.3, CGB7, FANCL, TBC1D15,
CACNA1I, OSTM1, CAPN13, ERMARD, RP11-576C2.1, ANAPC4, TECTA, PIGC, VWA3B, PADI1, RP2, PPM1B, RTN4, RP11-432M8.5, TRIQK, UBA5, AC087350.1, SPIN3, FMO1, FAM90A27P, NT5C2, MTND6P8, FAR1, ATP6V0CP3, C1orf54,
KLK4, BORCS7, PECAM1, SYCP2, DYNC1LI2, RP11-326C3.16, RAB14, RBM46, FAM13C, SH3BGRL2, DCC, RPL18AP8, ANGPT2, SLC44A5, EDIL3, HHEX, MAP1LC3B, ANKDD1A, CFH, SCRT2, SRP9, ADGRL4, CCDC102B, CTC-459F4.7, CTC-559E9.6,
RHOJ, HNRNPH2, ELMOD2, TMX3, CCDC121, PGBD1, PRKAA1, LYRM2, HERC2P9, POLR3F, ERLIN2, PCNP, C17orf75, LRRC39, KL, NLRP2, PI15, NEXN, RBM3, NASP, IMPACT, UFM1, EPS8L3, EXOG, NLGN4Y

Transcription factor: DACH2 (dachshund family transcription factor 2)
